# UGT2B4

Organism: Homo sapiens
Source: miEAA, NPInter mature

microRNAs (14):
hsa-miR-1972 hsa-miR-1294 hsa-miR-23b-3p hsa-miR-27a-3p hsa-miR-214-3p hsa-miR-761 hsa-miR-431-3p hsa-miR-143-3p hsa-miR-3130-3p hsa-miR-1272 hsa-miR-23a-3p hsa-miR-3180-3p hsa-miR-27b-3p hsa-miR-873-5p
